Organism: Homo sapiens
Source: DisGeNET, curated associations
Class: Neoplastic Process

Associated genes (116):
- TP53 (tumor protein p53): score 0.70; CTD; 3 papers
- PTGS2 (prostaglandin-endoperoxide synthase 2): score 0.60; CTD; 2 papers
- APC (APC regulator of Wnt signaling pathway): score 0.40; CTD; 2 papers
- CCND1 (cyclin D1): score 0.40; CTD; 1 papers
- BCL2 (BCL2 apoptosis regulator): score 0.40; CTD; 1 papers
- CDKN2A (cyclin dependent kinase inhibitor 2A): score 0.40; CTD; 1 papers
- CTNNB1 (catenin beta 1): score 0.40; CTD; 3 papers
- EGF (epidermal growth factor): score 0.40; CTD; 1 papers
- EGFR (epidermal growth factor receptor): score 0.40; CTD; 5 papers
- ERBB2 (erb-b2 receptor tyrosine kinase 2): score 0.40; CTD; 2 papers
- ESR1 (estrogen receptor 1): score 0.40; CTD; 2 papers
- ESR2 (estrogen receptor 2): score 0.40; CTD; 1 papers
- GAST (gastrin): score 0.40; CTD; 1 papers
- CXCL8 (C-X-C motif chemokine ligand 8): score 0.40; CTD; 1 papers
- KRAS (KRas proto-oncogene, GTPase): score 0.40; CTD; 3 papers
- MET (MET proto-oncogene, receptor tyrosine kinase): score 0.40; CTD; 2 papers
- MUC2 (mucin 2, oligomeric mucus/gel-forming): score 0.40; CTD; 1 papers
- MYC (MYC proto-oncogene, bHLH transcription factor): score 0.40; CTD; 1 papers
- PCNA (proliferating cell nuclear antigen): score 0.40; CTD; 1 papers
- PGR (progesterone receptor): score 0.40; CTD; 1 papers
- PIK3CA (phosphatidylinositol-4,5-bisphosphate 3-kinase catalytic subunit alpha): score 0.40; CTD; 1 papers
- PPARG (peroxisome proliferator activated receptor gamma): score 0.40; CTD; 1 papers
- PTEN (phosphatase and tensin homolog): score 0.40; CTD; 1 papers
- STAT3 (signal transducer and activator of transcription 3): score 0.40; CTD; 2 papers
- STK11 (serine/threonine kinase 11): score 0.40; CTD; 1 papers
- TGFB1 (transforming growth factor beta 1): score 0.40; CTD; 1 papers
- TNF (tumor necrosis factor): score 0.40; CTD; 2 papers
- VEGFA (vascular endothelial growth factor A): score 0.40; CTD; 1 papers
- TP63 (tumor protein p63): score 0.40; CTD; 1 papers
- RASSF1 (Ras association domain family member 1): score 0.40; CTD; 1 papers
- KRT20 (keratin 20): score 0.40; CTD; 1 papers
- RUNX3 (RUNX family transcription factor 3): score 0.39; CTD; 1 papers
- MKI67 (marker of proliferation Ki-67): score 0.39; CTD; 1 papers
- PLAU (plasminogen activator, urokinase): score 0.39; CTD; 1 papers
- ARID1A (AT-rich interaction domain 1A): score 0.39; CTD; 1 papers
- KDR (kinase insert domain receptor): score 0.38; CTD; 1 papers
- MSLN (mesothelin): score 0.38; CTD; 1 papers
- MTOR (mechanistic target of rapamycin kinase): score 0.37; CTD; 1 papers
- NFKB1 (nuclear factor kappa B subunit 1): score 0.37; CTD; 1 papers
- SOD2 (superoxide dismutase 2): score 0.37; CTD; 1 papers
- SPP1 (secreted phosphoprotein 1): score 0.37; CTD; 2 papers
- BIRC5 (baculoviral IAP repeat containing 5): score 0.36; CTD; 1 papers
- IL1B (interleukin 1 beta): score 0.35; CTD; 1 papers
- OGG1 (8-oxoguanine DNA glycosylase): score 0.35; CTD; 1 papers
- PRKD1 (protein kinase D1): score 0.35; CTD; 1 papers
- NR1I2 (nuclear receptor subfamily 1 group I member 2): score 0.35; CTD; 1 papers
- CYP2A6 (cytochrome P450 family 2 subfamily A member 6): score 0.34; CTD; 1 papers
- CYP19A1 (cytochrome P450 family 19 subfamily A member 1): score 0.34; CTD; 1 papers
- DAPK1 (death associated protein kinase 1): score 0.34; CTD; 1 papers
- GPX3 (glutathione peroxidase 3): score 0.34; CTD; 1 papers
- MMP14 (matrix metallopeptidase 14): score 0.34; CTD; 1 papers
- PYCARD (PYD and CARD domain containing): score 0.34; CTD; 1 papers
- CYP2E1 (cytochrome P450 family 2 subfamily E member 1): score 0.33; CTD; 1 papers
- FGF9 (fibroblast growth factor 9): score 0.33; CTD; 1 papers
- HOXA10 (homeobox A10): score 0.33; CTD; 1 papers
- PTGER1 (prostaglandin E receptor 1): score 0.33; CTD; 1 papers
- RARB (retinoic acid receptor beta): score 0.33; CTD; 1 papers
- STAT5A (signal transducer and activator of transcription 5A): score 0.33; CTD; 2 papers
- AZGP1 (alpha-2-glycoprotein 1, zinc-binding): score 0.32; CTD; 1 papers
- CEACAM1 (CEA cell adhesion molecule 1): score 0.32; CTD; 1 papers
- CASP8 (caspase 8): score 0.32; CTD; 1 papers
- CCN2 (cellular communication network factor 2): score 0.32; CTD; 1 papers
- DNMT1 (DNA methyltransferase 1): score 0.32; CTD; 1 papers
- EFEMP1 (EGF-like fibulin extracellular matrix protein 1): score 0.32; CTD; 1 papers
- IFNA1 (interferon alpha 1): score 0.32; CTD; 1 papers
- PTPN11 (protein tyrosine phosphatase non-receptor type 11): score 0.32; CTD; 1 papers
- UGT2B17 (UDP glucuronosyltransferase family 2 member B17): score 0.32; CTD; 1 papers
- PLCE1 (phospholipase C epsilon 1): score 0.32; CTD; 1 papers
- ALOX5 (arachidonate 5-lipoxygenase): score 0.31; CTD; 1 papers
- APOA1 (apolipoprotein A1): score 0.31; CTD; 1 papers
- APOE (apolipoprotein E): score 0.31; CTD; 1 papers
- CA2 (carbonic anhydrase 2): score 0.31; CTD; 1 papers
- DDR1 (discoidin domain receptor tyrosine kinase 1): score 0.31; CTD; 1 papers
- CDKN1C (cyclin dependent kinase inhibitor 1C): score 0.31; CTD; 1 papers
- CKB (creatine kinase B): score 0.31; CTD; 1 papers
- CYP26A1 (cytochrome P450 family 26 subfamily A member 1): score 0.31; CTD; 1 papers
- ENO1 (enolase 1): score 0.31; CTD; 1 papers
- HSPD1 (heat shock protein family D (Hsp60) member 1): score 0.31; CTD; 1 papers
- ID3 (inhibitor of DNA binding 3): score 0.31; CTD; 1 papers
- KCNQ1 (potassium voltage-gated channel subfamily Q member 1): score 0.31; CTD; 1 papers
- KRT8 (keratin 8): score 0.31; CTD; 1 papers
- NPPA (natriuretic peptide A): score 0.31; CTD; 1 papers
- PHB1 (prohibitin 1): score 0.31; CTD; 1 papers
- SERPINA1 (serpin family A member 1): score 0.31; CTD; 1 papers
- PRL (prolactin): score 0.31; CTD; 1 papers
- TCF7L2 (transcription factor 7 like 2): score 0.31; CTD; 1 papers
- TPM3 (tropomyosin 3): score 0.31; CTD; 1 papers
- TNFRSF10A (TNF receptor superfamily member 10a): score 0.31; CTD; 1 papers
- SELENBP1 (selenium binding protein 1): score 0.31; CTD; 2 papers
- CYP7B1 (cytochrome P450 family 7 subfamily B member 1): score 0.31; CTD; 1 papers
- GKN1 (gastrokine 1): score 0.31; CTD; 1 papers
- ABL1 (ABL proto-oncogene 1, non-receptor tyrosine kinase): score 0.30; CTD; 1 papers
- ALOX12B (arachidonate 12-lipoxygenase, 12R type): score 0.30; CTD; 1 papers
- CA1 (carbonic anhydrase 1): score 0.30; CTD; 1 papers
- ACE (angiotensin I converting enzyme): score 0.30; CTD; 1 papers
- EEF2 (eukaryotic translation elongation factor 2): score 0.30; CTD; 1 papers
- GAGE1 (G antigen 1): score 0.30; CTD; 1 papers
- GRB7 (growth factor receptor bound protein 7): score 0.30; CTD; 1 papers
- HSPA8 (heat shock protein family A (Hsp70) member 8): score 0.30; CTD; 1 papers
- KMT2A (lysine methyltransferase 2A): score 0.30; CTD; 1 papers
- MPP1 (MAGUK p55 scaffold protein 1): score 0.30; CTD; 1 papers
- NOS3 (nitric oxide synthase 3): score 0.30; CTD; 1 papers
- PAWR (pro-apoptotic WT1 regulator): score 0.30; CTD; 1 papers
- PGAM1 (phosphoglycerate mutase 1): score 0.30; CTD; 1 papers
- ROBO1 (roundabout guidance receptor 1): score 0.30; CTD; 1 papers
- SMARCC1 (SWI/SNF related BAF chromatin remodeling complex subunit C1): score 0.30; CTD; 1 papers
- SYCP1 (synaptonemal complex protein 1): score 0.30; CTD; 1 papers
- TYRP1 (tyrosinase related protein 1): score 0.30; CTD; 1 papers
- NCOA3 (nuclear receptor coactivator 3): score 0.30; CTD; 1 papers
- RAMP2 (receptor activity modifying protein 2): score 0.30; CTD; 1 papers
- GMPR2 (guanosine monophosphate reductase 2): score 0.30; CTD; 1 papers
- GHRL (ghrelin and obestatin prepropeptide): score 0.30; CTD; 1 papers
- KMT2C (lysine methyltransferase 2C): score 0.30; CTD; 1 papers
- HRH4 (histamine receptor H4): score 0.30; CTD; 1 papers
- FAT4 (FAT atypical cadherin 4): score 0.30; CTD; 1 papers
- VTI1A (vesicle transport through interaction with t-SNAREs 1A): score 0.30; CTD; 1 papers

Disease: Adenocarcinoma
UMLS: C0001418
